microRNA set: pre-mRNA 3'-splice site binding (GO:0030628)
Species: Rattus norvegicus
Database: miEAA, GO Annotations indirect mature

microRNAs (1):
rno-miR-450a-5p
